# MEIS2 (Meis homeobox 2)

Organism: Homo sapiens
Source: DoRothEA
Confidence scale: A (highest, curated) to E (lowest, predicted from motifs or co-expression)

Confidence C, positive mode of regulation (62):
ADD3, ADGRB3, ANKRD11, ARHGAP24, ATAD2B, ATP2B4, CCNY, CNOT10, COLGALT2, CORO1C, DMD, DNM2, DOCK9, DST, ETV1, FAM13A, FAM184A, FOXP1, FRYL, GFOD1, HDAC4, HK1, HNRNPLL, ITSN1, KCNH2,
MAN1C1, MAPRE2, MARCHF8, MATN2, MBD5, MCC, MCF2L2, MEF2C, MITF, MRTFA, NAV2, NCALD, NCOA7, NFIA, NPAS3, NR2F2, PTK2, RABGAP1L, ROR2, SBF2, SDCCAG8, SORBS1, SPAG6, SPIDR, SPRED2,
SPTBN1, SSBP2, SSBP3, SSH1, STXBP5, TGFBR3, TIAM2, TNIK, WDR64, ZFPM2, ZNF521, ZNF608
